GO term: response to ketamine
Species: Rattus norvegicus
Database: Gene Ontology annotations
Description: Any process that results in a change in state or activity of a cell or an organism (in terms of movement, secretion, enzyme production, gene expression, etc.) as a result of a ketamine stimulus.
Identifier: GO:1901986
Parent terms: is a response to ketone; is a response to nitrogen compound
Aspect: biological process
Evidence codes: IEP expression pattern

Genes annotated directly (3):
- Hk1 (hexokinase 1): involved in, IEP PMID:22605548
- Hpca (hippocalcin): involved in, IEP PMID:12614903
- Srr (serine racemase): involved in, IEP PMID:16716293
